Organism: Mus musculus
Source: PanglaoDB
Organ: Brain
Germ layer: Ectoderm

Canonical markers (8):
Smad3 Pitx3 Slc6a3 Th Ddc Neurod6 Slc18a3 Slc18a2

Other markers (12):
Cacna2d2, Cadps2, Chrna6, Foxa2, Kcnj6, Lmx1b, Mapk8ip2, Nr4a2, Ntn1, Prkcg, Tenm1, Zim3

Cell type: Dopaminergic neurons
